VPS45
Saccharomyces cerevisiae, YeastEnrichr library GO Biological Process 2018

Set type: genes annotated to a Gene Ontology biological process

Genes (25):
- AKR1 (palmitoyltransferase AKR1)
- TOM71 (protein channel TOM71)
- BOS1 (Bos1p)
- VPS36 (ESCRT-II subunit protein VPS36)
- APL6 (AP-3 complex subunit beta)
- VPS71 (Vps71p)
- YPP1 (Ypp1p)
- MRS6 (GTPase-activating protein MRS6)
- SHR5 (Shr5p)
- SRP14 (RNA-binding signal recognition particle subunit SRP14)
- DID2 (Did2p)
- SEC8 (exocyst subunit SEC8)
- ARL1 (Arf family GTPase ARL1)
- VPS33 (tethering complex ATP-binding subunit VPS33)
- MVB12 (ubiquitin-binding ESCRT-I subunit protein MVB12)
- VPS70 (putative zinc metalloprotease)
- TOM70 (protein channel TOM70)
- VTH2 (signal sequence-binding protein)
- STI1 (Hsp90 cochaperone STI1)
- SRP101 (signal recognition particle receptor subunit alpha)
- VPS73 (putative sugar transporter)
- SRP102 (Signal recognition particle receptor subunit beta)
- WSC4 (Wsc4p)
- APL5 (Apl5p)
- HSP82 (Hsp90 family chaperone HSP82)
